# Foxk1 (forkhead box K1)

Organism: Mus musculus
Source: TFLink, small- and large-scale evidence

Targets (3060):
Cdk14, Pdcd11, Neurl3, Crnkl1, Phf23, Ppid, Drc3, Calcrl, Asb6, Sf3b2, Sys1, Wdr89, Nek9, Ppwd1, Nmt1, Tiprl, Lars1, 2810408A11Rik, Ssh1, Scfd1, Ptpn23, Dstn, Sirt1, Ints9, Bag6,
Nrep, Klhdc3, Atf7, Kmt2a, Ltbp1, Zfp36l1, Etfbkmt, Vma12, Sap30, Mia2, Mbd6, Reep3, Cpne9, Rsrc2, Ift46, Trak2, Nfkbiz, Slc15a4, Dipk1a, Tns3, Wdfy1, Cwc27, Pip4p1, Btbd19, Vash2,
Agbl5, Ebag9, Rexo4, Dnase1l1, Tbc1d16, Rara, Trmt13, Cbll1, Aktip, Gatad2b, Cog3, Atp6v0b, Eif6, Zfp799, Hsd17b7, Crebl2, Plekhm3, Mapk8, Eif4e2, Zfp871, Cd47, Max, Mknk2, Serf1, Ufm1,
Nosip, Efcab11, Myo10, Polr1h, Ruvbl1, Plekhm1, Eef1g, Mrpl12, Recql5, Isg20, Ganc, Arhgap1, Slc4a2, Ckap2l, Polq, H2bc9, Atxn3, Slc35b4, Arhgap21, Timeless, Gm16253, Pnpla3, Ipo11, Apba3, Rps19bp1,
Irf2bp1, Rpl36a, Shld1, Rab17, Uvrag, Akr1c14, Mfap1b, Cd274, Tspan8, Irf2bpl, Ptma, Gpr146, Hoxa7, Dpm2, Zbtb49, Frs2, Tceal9, Slc38a6, Fam216a, Gm20715, Bsdc1, Rpl27, Fdxr, Rnf5, Mob2,
Ccdc91, Kantr, Crem, Clic1, Aplf, Med31, Kbtbd2, Tmem147, Ttc4, Oxsr1, Got1, Snx12, Slc12a6, Ric8a, Nfkbil1, Atp6v1g2, Ppp1r35, Fadd, Sae1, Spns1, Ctdnep1, Scamp2, Usp34, Anxa8, Ank3,
Wdr33, Gpank1, Bcl2l15, Rpusd2, Il1rn, Cwf19l2, Gpatch8, Zfp182, Frat2, Gprasp1, Ddx24, Tle1, Map3k10, Bicc1, Cep290, Tbp, Prpf6, Entpd6, Rpl41, Pcyt1b, Ciao2b, Maf1, Gm43738, Fbxl12, Gak,
Eif5b, Krt13, Jun, Ttyh2, Homer1, Aspm, H2ac7, Phf3, Nr6a1, Ss18l2, Cnst, Magt1, Oit3, Tmem179b, Magoh, Tmem41b, Nme7, Kat2b, Cnot11, Dohh, Eif2ak1, Psmb5, Ltv1, Ubald2, Ndufa12,
Efna5, Klhdc10, Adamts17, Stpg1, Frg2f1, Uchl5, H2ac11, Ndufb5, Nfkb1, Whr1, Pcmtd1, Tex14, Fetub, 2610008E11Rik, D2hgdh, Plekhb2, Foxm1, Plekha3, Mtfr2, Adgrf4, Ca11, Rxrb, Prmt2, Zmat2, Surf6,
Kctd14, Akirin2, Prpsap1, Sdad1, Slc33a1, Nup85, Gjb4, Zmat5, Mypop, Mgat1, Fbl, Nopchap1, Ccdc50, Rhof, Txnip, Ift20, Hibch, Gns, 2310057M21Rik, Ppp2r3d, Otud3, Mef2c, Gucd1, Clcn7, Ubxn6,
Bet1, Dcaf8, Spout1, Hexim2, Eif2a, Ggps1, Nab2, Six4, Pradc1, Ankrd35, Psmc2, Trp53rkb, Sox4, Golt1b, Stoml1, Mfap1a, Polr1g, Ank2, Auh, Scp2, Hdac7, Ndufs2, Tent5d, Klhl28, Cnksr3,
H2ac23, Dus2, Borcs8, Wdtc1, Las1l, Timm10, Ccnd3, Rbm33, Ctdsp2, Gmpr2, Ap2s1, Dpy19l4, Aknad1, Slc38a12, Sf3b3, Hp1bp3, Lmbr1l, Mafk, Lrr1, Slc35e1, Nnt, Mmp13, Pwp2, Zfp184, Nmbr,
Cct7, Bmf, Ftsj1, Axdnd1, Rab5a, Nacc2, Sphk2, H2bc7, Rps26, Pnpo, Plcl1, Arid4a, Stk11, Neu1, Dock11, Mdc1, Skp1, Pigf, Ubc, Ripk1, Bysl, Nkap, Slc25a45, Smcr8, Mrps25,
Zfyve1, Herpud1, Scnm1, Atpaf2, Kdm5b, Pnpla8, Palb2, Znrd2, Casp12, Timm21, Selenbp1, Zfp672, Trappc12, Pnisr, Txnl4b, Phf12, Smurf1, Bcl10, Lats2, Msl2, Csrp1, Zfp945, Srek1ip1, Pitpnc1, Pias4,
Zfp948, Dnajc28, Cenpu, Pcx, Wipi2, Myl12a, Mast2, Mrps31, Litaf, Pet100, Slc25a1, Get4, Lysmd1, Ppp4c, Spring1, Bptf, Gss, Klf5, Chchd5, Actn4, Gtpbp4, Cyb5a, Golga7, Atp5mc1, Isy1,
Iqck, Anks3, Cr1l, Uqcc6, Slc25a39, Zkscan5, Ndc1, Pcmtd2, Cdk10, Tbc1d15, Tarbp2, Cdk7, Aig1, Wbp2, Mknk1, Dlg2, Dmac2, Rb1cc1, Tlk2, Zfp712, Gpn3, Klhl20, Pusl1, Chd2, Zfp62,
Pmpcb, Tacc3, Nek2, Cntrl, Sec23b, Pdk2, Phf5a, Polm, Mief2, Wdr83, Trappc3, Coq4, Actr6, Calr3, Mettl2, Mcat, Dph6, Zfand2a, Dnajc16, Eif3f, Shc1, Rpl10, Gys1, Srp19, Mmab,
Wtap, Zfp658, Ccni, Vps26b, Psph, Zscan12, Rubcn, Hepacam2, Eri3, Efcab7, Ube2b, Tbc1d17, Tubgcp2, Slc38a10, Kdm1a, Ralgps2, Dxo, Fbxo38, Gm28051, Enpp1, Itgb8, Ap1g1, Rapgef3, Taf1a, Ints1,
Pik3ip1, L3hypdh, Adprs, Orc2, Ssbp1, Ubap2, Smg8, Chfr, Creb1, Srcap, Akt1s1, Mocs1, Vnn3, Fbxl18, Mkrn1, Zfp365, Pxk, Xpa, Cnnm3, Arid1b, Phip, Ccdc61, Prdm4, Fam53c, Hypk,
Aldoc, Mindy4, Fuom, Tnpo3, Dpf2, Arid5b, Crtc3, Soat1, Rogdi, Slc35b1, Frmd5, Fam234a, Serpinb6b, Mamstr, Slc39a7, Chic2, Atxn7l1, Wdr25, Cpap, Mrtfb, Kdm4d, Emp1, Cript, Rps27a, Tbcc,
Mrpl41, Nup133, E2f4, Ccdc71, Nr1h3, Tsr1, Zfp516, Greb1l, Ctdsp1, Msh5, Eaf2, Abtb1, Mydgf, Ufsp2, Ubn2, Tmem175, Mrps12, H2ac13, Klf10, Ypel2, Dcaf10, Fancd2, Pbdc1, Zfp143, Eif2d,
Lipt1, Wdr36, Cenpa, Ccdc18, Urod, Kat7, Hk1, Ctla2b, Tmem167, Tbl3, Epo, Tars2, Tubb2b, Aggf1, Zmynd8, Slc10a3, Gstcd, Orai1, Exosc5, Gm28047, Ankrd28, Zfp82, Foxo4, Map1lc3b, Elp3,
Acbd5, Neurl1a, Impdh2, Srp14, Wdr5b, Slc9a1, Casp4, Sbsn, Rragc, Tg, Pdcd6, Dad1, Hexim1, Lonp1, Srrm1, Rnf141, H2ac6, Tctn3, Cd200r3, Acp2, Colgalt1, Get3, Creb3, Tmed10, Spata4,
Fahd1, Igf2bp3, Lrriq3, Glyr1, Prpf18, Emg1, G2e3, Ctnnal1, Ptpn4, Cxcl15, Ftl1, Herpud2, Il33, Katnb1, Mtrf1, Fnbp4, Frat1, Bid, Hif1an, Adh5, Coq10b, Tnrc18, Rhebl1, Socs1, Tnip3,
Hoxa9, Ppan, Leng8, Ccdc28a, Atosb, Golga5, Tcea1, Glrx2, Cpn1, Selenop, Golgb1, Morn1, Smarcal1, Slc2a8, Lrrc24, Rtn2, Depdc1a, Psmb6, Pfdn6, Cdca5, Dynll2, Pdss1, Ccdc77, Tmpo, Man1b1,
Oser1, Ganab, Acmsd, Zfp36l2, Acad11, Wiz, Ints12, Exph5, Kxd1, Hdgfl2, Tnfaip1, Pafah2, Mical2, Tmem67, Naa25, Cdk11b, Timm9, Nol6, Aldh6a1, 1700056E22Rik, Gstt2, Mtmr14, Cuta, Vegfd, Cox7b,
Smc1a, Pold3, Trub2, Eif2b3, Ak6, Ccnl1, Xk, Snapc3, Il22ra1, Ing2, Sulf1, Ubl4a, Ino80c, Rpl37, Rpf1, Brf2, Cdca2, Zfp933, Mnt, Egfr, Cdadc1, B430305J03Rik, Ylpm1, Dmxl1, Ppm1a,
Ralb, Snx15, Crim1, Anln, Atp2c1, Prcc, Dync1li2, Calhm5, Dcun1d1, Mcm7, Cnih4, Fam149b, Wdfy2, Srpk2, Fam8a1, Dffb, Angpt1, Ust, Cdk2ap2, Phtf2, Bag1, Atp8b5, Vgll4, Tm9sf4, Spopl,
Ypel5, Sirt2, Rnf167, Lancl1, Ucp2, Cstf3, Psmd9, Exd1, Ctu2, Zfp867, Kntc1, Cep57l1, Togaram1, Setd5, Grn, Vps51, Txn2, Immt, P3h4, Septin11, Ing4, Depdc5, Sumf1, Aimp1, Spty2d1,
Lmnb1, Psmd13, Synpo, Exoc1, Ccdc191, Echdc3, Mapk3, Noazfp, Atad3a, Maco1, Prps1, Clec2d, Bud23, Gpr19, Gid4, Atrx, Hscb, Rbpms, Nfxl1, Sfrp4, Mtmr12, Akip1, Rbm42, Taf1, Ccdc14,
Ddx3x, Elac2, Per1, Ormdl3, Arih1, Cish, Zfp91, Dnajc15, Bbx, Tspyl2, Osgin2, Ndc80, Epb41l1, Chtop, Pard3, Sepsecs, Pigq, Gpr108, Zfp457, Tmprss11f, Snrnp48, Tomm22, Fermt2, Ccdc57, Ccne2,
D16Ertd472e, Slc5a6, Tlcd1, Cp, Fbxo48, Gulp1, Gtf2h5, Evi5, Lgr6, Mtmr3, Rpp14, Cry2, Xpnpep3, Ralbp1, Cgref1, Lsm3, Zc2hc1a, Rsrp1, Irgq, Nasp, Runx2, Jtb, Urm1, Phf20l1, Ncaph,
Med4, Septin7, Mrpl32, Ube4b, Cep97, Rnh1, Mrpl24, Mrpl30, Topors, Pnpla2, Dixdc1, Ndrg3, Ythdc1, Shq1, Trps1, Ttll13, Pdcd4, Carf, Cdca3, Cmss1, Slc25a53, Mcm3, Sart1, Wdr83os, Katna1,
Alkbh3, N4bp2l2, Ncapd2, Alg3, Anapc2, Tfb2m, Ppm1h, Tatdn2, Gmfg, Mtg1, Gas7, Cenpl, Igf1r, Zer1, Vwa5a, Ppm1l, Arsk, Ccdc51, Llph, Wdr45, Dph1, Cdc45, Trim67, Egln2, Grk4,
Apbb2, Cul4b, Ubb, Apol7a, Lzic, Adck5, Nek7, Nme6, Uqcrc2, Gm20458, Capn10, Fgd3, Hoxa3, Leo1, Pum3, Ranbp1, Mff, Rbm6, Fen1, Scn3a, Fv1, Dnajc24, Serbp1, Cuedc1, Skic3,
Cept1, Gtf2b, Rhog, Zswim6, Fastkd1, Hsbp1, Xab2, Ajuba, Nek8, Nfe2l1, Ube3a, Hacl1, Trib1, Exd2, Amer1, Tmco6, Mynn, Gstm5, Nipal3, Slc49a4, Magohb, Nemp1, Ccdc30, Mien1, Celf2,
Mrpl34, Zfp169, Tbk1, Fbxo32, Junb, Prrg2, Ube2n, Taf6l, Txndc16, Rsl24d1, Ccdc150, Lyrm7, Rab3gap2, Ccdc87, Brms1l, Etv1, Fbln5, Smim12, Sprtn, Fibp, Ciart, Fbxw9, Wars1, Lrrc41, Pan2,
Ndufaf1, Neurl2, Btd, C2cd2l, Sox12, Nuf2, Arnt, Zswim4, Blm, Nat10, Nme1, Tmem127, Cmah, Acvr1, Acin1, Ap3d1, Knop1, Coa6, Marchf5, Yju2b, Ogg1, Mfap3, Cops4, Ddit3, Mrpl2,
Vamp1, Anapc11, Cyth3, Fkbp7, Kat6b, Nubp2, Dynlt4, Ankrd13c, Ubr7, Set, Rabac1, Nt5c3, Tmem94, Ppp1r12c, Rnps1, Pou2f1, Tmem101, Bckdha, Smad7, Avpi1, Rpl18, Rnft2, Rita1, Aars1, Fbxo8,
Rps6ka5, Prss23, Dctn6, Pdk4, Kbtbd3, Cdkal1, Mark2, Diaph3, Tcf4, Eloc, Cenpw, Mrpl51, Ifi205, Cramp1, H2bc14, Tbck, Lin52, G3bp2, Them6, Adrm1, Xpc, Ubn1, Cep85, Tpcn2, Gabpb2,
Snrpa, Rrp12, Tcf7l2, Tle3, Abcb6, Grk5, Kpna2, Hspa13, Lig4, Camsap1, Unc45a, Hoxb2, Aacs, Crebzf, Chrna1, Vmp1, Zcchc14, Elk1, Mcoln1, Ippk, Syf2, Ankrd24, Plekhg4, Wipi1, St7,
Rpl3, Pate1, Ccdc126, Gm10549, Prdx6, Cnot10, Sema3e, Emc2, Tube1, 9430015G10Rik, Atosa, Ube3b, Peds1, Bod1, Pes1, Atf2, Med27, Uqcc1, Ect2, Acp1, Virma, Ddx39b, Polr3k, Rbpj, Vps45,
Phlpp1, Xpnpep1, Snrpe, Csnk1g2, Dyrk1b, Adipor2, Cobll1, Commd5, Amdhd2, Wdr12, Zbtb24, Wbp1, Fancm, Tnfsf13, Sec14l1, Prr14l, Smpd3, C1qtnf1, AA474408, Eif1ad, Hax1, Brms1, Aamp, Rab7, Ip6k1,
Tnks, Nfib, Spice1, Nop14, Mkrn3, Zcchc7, C1d, Ube4a, Prg4, Osbpl9, Atp5mc2, Tbx3, Maf, Fastkd5, Erh, Csgalnact2, Sh3bp1, Zfp113, Rfxank, Ccng2, Sugct, Tysnd1, Dynlt1, Ino80b, Cenpk,
Gpr82, Rnmt, Inpp5k, Cog4, Ilk, Rab8a, Tex2, Azi2, Sp2, Uhmk1, Tbc1d10b, Tpx2, Smarcd1, Zscan2, Pfas, Aup1, Gsto1, Ttll1, Vasn, Col1a2, Hilpda, Caap1, Abhd10, Poldip2, Cyp4f13,
Lztr1, Wdr59, Kif22, Angptl4, Ppp1r15b, Kctd15, Dus1l, Gtf3c5, Sgms1, Got2, Pck2, Rad51c, Pycr1, Nol11, Ankfy1, Os9, Smad3, Ibtk, Ddx46, BC025920, C1ra, Cyth2, Sema3a, Taf4b, Ankrd40,
H2ac8, Trp53bp1, Wasf2, Sprr1a, Polr2e, Paf1, Dgat1, Exoc4, Dmwd, Bhlhe40, Ap5m1, Txlna, Aida, Ncapg2, Dazap1, Srd5a1, Dhx33, Copb2, Mplkip, Ppp1r13l, Meis1, Polr3b, Nfia, Rcc2, Fam98b,
Med24, Emc3, Ddr2, Gba2, Cct8, Timm17a, Uevld, Fxr2, Hmgb1, G6pc3, Haus6, Gnai3, Tfam, Dld, Cep44, Gspt1, Wdr48, Ccr5, Pheta1, Ptger1, Gdpd1, Tyw1, Clns1a, Yipf5, Lef1,
Pot1a, Nup42, Rcan1, Chchd2, Pi4k2a, Calm1, Rnf123, Cdc40, Gpkow, Mterf4, Gale, H2ac10, Tfdp2, Mau2, Nmnat1, Gm20422, Ctu1, Maged1, Zfp747, Manf, Adpgk, Mrpl39, Fyco1, Slc39a9, Cox17,
Ghitm, Thoc6, Cops6, Gnat3, Aspscr1, Zfp408, Ubxn1, Sf3b1, Insr, Tigit, Rnf113a1, Trim41, Nupr2, Nupr1, Cnnm2, Atp5mk, Cwc25, Tfpt, Zbtb26, Emc4, H2ac22, Pld1, Csnk1g1, Nck2, Sptlc2,
Commd4, Clcn3, Hbp1, Cep72, Fbxo25, Ehbp1, Ergic2, Spry2, Kif9, Chst12, Wdr62, Hspbap1, Bcl3, Cdkn2d, Ddx52, Dab2, Heca, Picalm, Pin1, Clpp, Kctd10, Nol4l, Kmt5b, Psmd10, Wdr76,
Slc36a4, Snrpd3, Hic1, Bcl2l11, Pik3c3, Iqcg, 4933430I17Rik, Ostc, Gm8113, Zfp595, Vti1b, Rbm25, Mdm2, Pnrc2, Lmbrd1, Zfp473, Ado, Dsn1, Nadk2, Lrif1, Klc4, Rangap1, Irag2, Hspb1, Kiz,
Fpgs, Nudt5, Tmc8, St13, Arl6ip5, Gm28308, Pdxdc1, Arhgap17, Ube2g2, Ccz1, Fcgr2b, Ptgs2, Dctd, Rbm34, Abl2, Psen2, Paxx, Zfp148, Isyna1, Scpep1, Trappc9, Gga1, Tst, Cenpf, Akap11,
Lmo4, Adra1b, Gm42791, Tcp11l2, Ece2, Tmem183a, Plec, Etl4, Cfap119, Tut4, Zswim8, Stx16, H3-3a, Toe1, Rab40c, P3h1, Lnpep, Il6, Ercc6, Znhit6, Nsfl1c, Mthfr, Setd1a, Psmf1, Zw10,
Asic5, Fdps, Commd9, Cox5b, Fbxl20, Zfp94, Rnf26, Mgat4b, Praf2, Satb1, Elf1, H4c1, Fosb, Csrp2, Thsd7a, Zfp142, Cflar, Atg4c, Slpi, Pprc1, Prkacb, Araf, Cenpc1, 1810010H24Rik, Tbc1d23,
Uhrf2, Zfp809, Lpar6, Ints14, Rpl23a, Brd9, Zfp646, Trap1, Trmt1, Spink13, Mrps14, Slc39a3, Eif4g1, Msrb1, Ndufaf7, Mpv17l, Pan3, N4bp1, Psmb3, Wipf2, Pdpr, Tmem243, Fcrlb, Eci1, Ccdc86,
6430550D23Rik, Ypel3, Nfat5, Mon1b, Mgst2, D8Ertd738e, Nicn1, Kmt5c, H2bc4, H2bc21, Erlec1, Sh3d19, Abcb7, Sugp1, Srrt, Nr1h2, Exosc4, Gm20449, Rbm22, Hemk1, Tbc1d25, Shroom3, Pierce2, Zfp282, Cfap20,
Plin3, Dnajc2, Bin3, Tceal8, Mrpl10, Dph5, Six1, Ccndbp1, Kdm2b, Alkbh8, Arhgap8, Hsp90aa1, Dars2, Acsf3, Cald1, Arrdc4, Mrpl45, Ribc1, Med20, Snd1, Sh3gl1, Nop10, Zpr1, Chchd2l2, Elavl2,
Osbpl2, Vars1, Ecm1, Gnas, H2ac15, Nelfa, Drc10, Lemd3, Pex1, Unc50, Uqcc4, Gtpbp1, Prss36, Cdc34, Atf6b, Dusp6, Nes, Pkd1l2, Tef, Serpinb6a, Ap3s1, Uqcrq, Wasf1, Zfp81, Snrpd1,
Tfap4, Becn1, Osbp, Ndufs4, Fut10, Mybbp1a, Ctc1, Mtpap, BC024978, Kalrn, Traj37, Pcf11, Sbf2, Ccl20, Tspyl1, Rps6kb2, Ccdc66, Coa5, Uqcc3, Mafg, Slc38a9, Xbp1, Kbtbd8, Eipr1, Desi1,
Eif4a2, Cdk5rap2, Itprip, Zfp1006, Snrnp70, Psme3ip1, Psmc6, Rpl32, Zfp759, Clcc1, Bod1l, Igsf8, Mapkapk2, Rala, Clpb, Ercc3, Ddx56, Zc4h2, H13, Slc3a2, Dcp1a, Bola1, Nkiras2, Ifnar1, Zfp825,
Slc25a19, Kdm6a, Ilf3, Mastl, Tbc1d22a, Ift140, Cdk5rap3, Pgs1, Fcf1, Prrc2a, Ccdc117, Ap3s2, Lrch3, Fbxw7, Gars1, Tpp2, Rcc1l, Lpar4, Mea1, Eef1akmt4, Rspry1, Ctsa, Fbrsl1, Ro60, Foxred1,
Ston1, Uspl1, Pemt, Letm2, Ubr4, Snw1, Large1, Pvr, Ctsf, Abhd2, Rac1, Sbds, Wdr70, Tmem259, Rps5, Dcaf4, Atg14, Vps13b, Rps6ka4, Ptpn22, Grhl2, Ogt, Susd6, Zfp808, Atp6v0e,
Eif3m, Sidt2, Gm20517, C3, Fmr1, Trim8, Pask, Or8c9, Mrps17, S100a11, Klhdc2, Psmg3, Pde4a, Brox, Serinc4, Swt1, Rnf13, Sass6, Armcx5, Ddx50, Pnkd, Ankrd54, Uggt1, Fam180a, Cep120,
Ereg, Rbx1, Creb3l2, Eef2k, Iscu, Tmem69, Rfc1, Csnk2a1, Ubqln2, Pip5k1c, Dcakd, Calm3, Clta, Pole3, Rbfox2, Slc35e4, Mtor, Apon, Calcoco1, Cenpp, Ssr2, Sap30bp, Ino80, Chsy1, Irf2,
Cdk19, Foxred2, Ccdc40, Nat9, Cox5b-ps, Tsc22d3, Rps18, Trpm7, Lsm5, Rpl29, Pigv, Hsd17b12, Rab1a, Ndufa9, Sf1, Ctnnbl1, Armc6, Ccnk, Hes6, Ifrd2, Map4k1, Klf13, Btbd8, Chuk, Mgst1,
Dclre1c, Zfp763, Slco2a1, Psma1, Khsrp, Tra2a, Ranbp17, Slc39a6, Mars1, Med18, Tbcd, Cfap61, Hes1, Gdap2, Ptp4a1, M6pr, Ncoa5, Map9, Lifr, Usp48, Samhd1, Fbxw8, Pla2g7, Nr3c2, Hoxb7,
Nhp2, Pds5a, Ncbp2as2, Zfp511, Coa7, Ccdc89, Rrp1b, Utp20, Rrs1, Dbt, Col5a2, Rcc1, Sash1, Pcyt1a, Dbp, Mrpl21, Ube2j2, Tomm20, Sars2, Cyb561a3, Pramel12, Nsun6, Fcho2, Fam161b, Cirsr,
Kti12, Per2, Cables2, Nop16, Arrdc2, Gm28557, Cdc20, Tyw2, Mbnl1, Rheb, Tex10, BC106179, Hnrnpc, Tmem218, Tsc22d4, Ptcd2, Orc6, Gnl2, Zc3h13, Rps7, Ipo4, Tmem60, Gm42674, Chmp1b2, Nusap1,
Polr3a, Atm, Tln1, Tnrc6b, Lamtor4, Trappc13, Psmb4, Heatr1, Dctn3, Wdpcp, Trp53inp1, Map3k7cl, Vmn1r4, Nup93, Zfp729a, Unc13a, Enox2, Zfp770, Bnip2, Cbr4, Ppp1r7, Sertad4, Inpp5a, Hmox1, Atp11b,
Gramd4, Thrap3, Dpp9, Paxbp1, Tmtc3, Trip4, Kif15, Ciao3, Crlf2, Exoc5, Stk11ip, Ark2n, Gmfb, Zfp512b, Supt4a, Lrig3, Snapin, Six5, Mrps16, Mepce, Ythdf2, Zfp26, Ergic3, Smg6, Golph3l,
S100pbp, Hdac8, Stx5a, Med29, LTO1, Peli1, Foxo3, Adam17, Neil1, Ciao2a, Arid4b, Zfp791, Usp5, Tmem33, Epb41, Slc37a2, Mrpl44, Kctd9, Rfwd3, Dis3, Abraxas1, Slx9, Foxk1, Trnt1, Cdk4,
Nsl1, Dlgap5, Plekha4, Tmem11, Bzw2, Ccs, Zfp157, Mtus1, Kdm5c, Twnk, Cdc42bpa, Mogat1, Cnot12, Ccdc59, Skic2, Lrrc46, Rad51b, Eif4a3, Bbc3, Kpnb1, Hmg20b, Casq2, Dnajb9, Zfp146, Cox20,
Mpv17, Rnf216, Suv39h1, Gosr1, Pla2g6, Sf3a3, Rbm39, Mettl17, Ube2t, Ociad1, Qtrt2, Dhx8, Mrpl54, Gm10382, Pelo, Rptor, Gtf2f1, Abcg2, Fbxo31, Zfp120, Arl5b, Igfbp6, Homez, Ccl9, R3hdm1,
Akr1c20, Tmem106b, Arhgap28, A330017A19Rik, Ambra1, Gon7, Slf1, Tmem222, Fam229b, Slc4a1ap, Pgap2, Cks1b, Klhl18, Pigm, Senp2, Mrpl48, Cage1, Mycbp, Lrrc51, Rbm41, Lias, 5730596B20Rik, Pcgf5, Tent5b, Brd10,
Fam90a1b, Icam5, Tardbp, Timm22, Slc25a11, Hyal3, Dcun1d4, Atg7, Bard1, Thg1l, Zfp668, Fbxo36, Lurap1l, Hltf, Trip13, Ypel4, Atg101, Nup214, Ston2, Kifc5b, Pdxp, Lcmt1, Etfrf1, Gnb2, Atf6,
Rpl22l1, Cox7a1, Vamp4, Yars1, Eif3e, Mphosph10, Ddit4, Ddx54, Ddr1, Cand1, Ints10, Cul4a, Dusp23, Mrps22, Nxt1, Per3, Dmap1, Yipf2, Otud1, Btf3l4, Mrps33, Polg, Atg9a, Brca1, Supt7l,
Fsip1, H1f1, Mettl14, Igbp1, Pigu, Slc6a9, Garin1b, Tsn, Utp23, Gar1, Taf4, Rps21, Hectd3, Fam168a, Abca1, Srrm2, Ssbp3, Rad17, St6gal1, Apobec1, Abcd2, Cpsf4, Ilf2, Rbbp5, Hspbp1,
Zranb3, Rrp8, Lin28b, Exoc8, Zfp708, Tubd1, Sirt3, Zc3hc1, H3c2, Aprt, Gpr180, Glb1, Preb, Neurl4, Gm28043, Ankrd17, Rabif, Smpdl3b, Smarcc1, Sgta, Nap1l4, Liph, Thoc1, Hsd11b1, Atad2,
Gm11146, Ramac, Hspa14, Trmt2a, Casp2, Cul3, Mitd1, Nr1d1, Pole2, Rnaseh2a, Sirt4, Eya1, Eloa, Eral1, Avl9, Ncald, Fas, Phf21a, Tas1r1, Itgb3bp, Eml6, Atp5pf, Lztfl1, Tomm40, Tbcel,
Ist1, Wdr45b, Cdk1, Pnpla7, Dhx35, Mvk, Ccnc, Nr4a2, Eif3k, Arhgap19, Scd1, Cstf2t, Haus2, Sec23a, Mrps9, Capzb, Anapc1, Foxj3, Fggy, Dnase2a, Spata1, Gtpbp3, Ints5, Dpy19l1, Fis1,
Tbpl1, Plekhh3, Ecsit, Slc25a27, Wasl, Chmp5, Poc5, Ciao1, Lix1, Ddx18, Bmal1, Snn, Med13l, Map2k6, Ppp1r37, Nhlrc3, Eps8, Dcaf1, Nif3l1, Kif13a, Srr, Proser1, Lbhd1, Csnk2b, Stt3a,
Tfe3, Yju2, Zfp101, Zkscan14, Dnai7, Slc45a4, Ndufa6, Lpp, Ddx41, Fscn1, Nedd8, Msh3, Dtl, Znhit1, Gbp5, Septin2, Cxxc1, Eif4a1, Inppl1, Ddt, Larp4b, Sirt6, Rnf38, Ago3, Camta1,
Opa1, Numbl, Ddost, Arhgap11a, Brk1, Ecd, Gm9903, Cant1, Kcnab2, Snrnp27, Rpn1, Eya3, Rwdd3, Tenm4, Myo1e, Cnot4, Sh3bp5l, Cdc6, Acap3, Fbxo46, Pik3ca, Sfpq, Rpp38, Tbce, Man2c1,
Ifi211, Marf1, Ppm1k, Parp6, Morc3, Tom1l2, Ptov1, Miga2, Aaas, 6430548M08Rik, Zcwpw1, Tasor2, Csf1, Gm4861, Clcn6, Zfp691, Tefm, Pomt1, Espl1, Chkb, Incenp, Ncbp2, Rpp30, Tbc1d31, Nvl,
Dhdds, Ubl7, Sfxn3, Scrn3, Taco1, Akr1b1, Hikeshi, Zfp444, Clptm1, Ift70b, 3110001I22Rik, Krt80, Ubox5, Pgm1, Vcpip1, Fam32a, Vkorc1, Sh3yl1, Cnot3, Eif2b1, Coro1b, Tmem203, Cnbp, Ndufb3, Ndor1,
Palld, Jmjd1c, Ranbp2, Dcaf15, Pnrc1, Kif2a, Iftap, Hspa5, Osbpl3, Gstm1, Saraf, Hmgxb4, Ncbp3, Tmbim6, Rnf8, Mast4, Rnf44, Ndufa3, Dnajc19, Itih1, Tor1aip1, Kctd7, Slc38a2, Triap1, Crbn,
Uba2, Mat2b, Pdgfrb, Ddx10, Rsl1d1, Myh9, Trib2, Nolc1, Rida, Cdc123, Zfat, Coa4, Rtn3, Vps36, Ruvbl2, Nsun2, Uqcrh, Uba1, F2rl2, Ireb2, Sos2, Gfm1, H3c1, Rpl23, Pigb,
H1f10, H2ac4, Rpl31, Agpat1, Nup54, Ppp1r11, Setx, Zc3h8, Gmpr, Timp3, Mmadhc, Esrra, Trmt10a, Kat8, Fmn1, Arg1, Nipbl, Hoxa5, Prr13, Naa35, Rsph9, Slitrk6, H1f5, Trip12, Rabgap1,
Tceanc2, Ppp2r1a, Higd2a, Nudt16l1, Cavin2, Lsp1, Olr1, Hist1h2ap, Tma7, Xrn1, Hmgb2, Mmut, Rps14, Chordc1, Smim19, Pdlim2, Tpcn1, Cabin1, Lmna, Nos1ap, Trappc2b, Gpalpp1, 4930558K02Rik, Fam185a, Nfkbib,
Rmdn3, Napa, Gm21974, Pcbp2, Mrpl14, Gm42878, Denr, Zfp326, Coq8a, Rplp0, Gm20390, Rpl7l1, Ccdc163, Cep128, Rps6kb1, Vps52, Rbks, Ndufv1, Mapt, Dpp7, Zfp874b, Tmc6, Scfd2, Shb, Narf,
Serac1, Qtrt1, Hibadh, Slu7, Acot7, Cyb5b, Wbp11, Rhoq, Haspin, Ighmbp2, Senp1, Serp1, Snx1, Epg5, Rab5b, Ess2, Josd2, Slc25a28, Nckap5, Hrh1, Frmd4b, Oxr1, Ccdc192, Tmem38a, Brip1,
Lrrc8a, Abt1, Rad23a, Zfp384, Gtf2e2, Mid1ip1, Uhrf1, Pyroxd1, Med1, Chek2, Mms22l, Polr1c, Ccdc73, Ehmt1, Med25, Bcs1l, Hip1, Harbi1, Sfr1, Pcid2, Ppil3, Mtmr9, Acvr1b, Shcbp1, Mbtps1,
Dnajc30, Taar7e, Tpm2, Ints2, Cwf19l1, Tssc4, Acvr2b, Gtf3c3, Nsmce4a, Ccdc88a, A830005F24Rik, Snrnp25, Cnot2, Mapkapk5, Gcc2, Hdlbp, Rab18, Mettl28, Dusp10, Selenok, Ptcd1, Tmem129, Alyref, Lrrc49, Ifi204,
Zfp367, Mon1a, Trmt1l, Rbbp4, Stag2, Tmsb15b1, Tor3a, Appl2, 2010315B03Rik, Nelfe, Tcf3, Top3a, Gas1, Gtpbp2, Cep350, Aamdc, Dcaf11, Emx2, Marchf2, Zfp386, Serinc3, Fra10ac1, Znhit3, M1ap, Coro1c,
Aifm1, Tnip1, Kdm3a, Gm5444, Xrcc4, Mis18bp1, Sike1, Bahcc1, Ing3, Ubl5, Setd3, Ssna1, Pex19, Ap4e1, Drg2, Zfp512, Serinc1, Mnat1, Psmd3, Gins4, Tti2, Cops7b, Vps72, Nisch, Cep95,
Tob2, Cebpz, Pink1, Zfpl1, Esco1, Ctdp1, Bub1b, Snupn, Eda2r, Rps23, Mttp, Samm50, Kdm4b, Slc26a11, Ttc27, Slco1a5, Arel1, B4galt5, Rpl30, Acsbg1, Tnfsf4, Slc71a2, Gm10762, Paip2b, Smc4,
Fzd7, Focad, Gas2, Ykt6, Dap, Smndc1, Nbr1, Nxn, P2rx7, Rbsn, Aco2, Lamp1, Zfp1, Napg, Oc90, Dhx37, Dph2, Polr2j, Ufd1, Rras, Rab13, Fastkd2, Vcam1, Fam220a, Antxr2,
S100a4, Hoxb6, Mtf2, Cops8, Zbtb7c, Marcks, Wdr74, Gm21985, Arhgef1, Slc25a51, Ddx17, Bms1, Atg5, Igkv1-117, Zfp740, Ubr5, Hmbox1, Htra2, Uvssa, Ints4, Gbf1, Rnf20, Spaca7b, A730061H03Rik, Sart3,
Fbxl3, Eif3h, Tmppe, Pdzd7, Dnajb4, Zbtb20, Mrpl43, Derl3, Dnaja3, Uba5, Zfp715, Acox3, Fndc7, Nipsnap2, Mcee, Akt2, Anxa1, Wdr46, Abhd4, Cpsf1, Jup, Ltn1, Ak2, Depdc1b, Polr2a,
Cdnf, Wdr90, Brd3, Ube2f, Kdm4a, Bnip3l, Vma21, Ppp1r8, Pag1, Tm9sf2, Cdc50a, Tmem144, Dcaf12, Dctn5, Entpd1, Tshz1, Gm26938, Hinfp, Hoxc6, Dynap, Selenoo, Lamtor1, Cdk5, Ikbkg, Borcs6,
Gdf9, Bax, Zzef1, Usp2, Zhx2, Pex6, Alpk1, Mcts1, Klhdc8b, Atf7ip, Cyp39a1, Taz, Helq, Stx18, Tprg1l, Rad50, Bcas3, Wdr26, E130208F15Rik, H2ac21, Wdr7, Yme1l1, Uqcr10, Gm5113, Rab40b,
Pank1, Wdr81, Ddx19a, Castor2, Rbm48, Spink10, Vrk3, Nr1h4, Nifk, Slc19a2, Brpf1, Gask1b, Mrpl16, Npat, Akap10, Gabpb1, Coq6, Drc8, Klf7, Kyat1, Dync1li1, Otud6b, Zfp748, Snrpg, Fam117a,
Pde4b, Zfp267, Rpl5, Usp31, Atp6v1a, Top2b, Pogz, L3mbtl2, Dusp4, Pabpn1, Lin37, Mbnl2, Txndc9, Nub1, Mitf, Zfp513, Oga, Slit2, E2f2, Polr1has, Cdkn2a, Ahcyl1, Psmb2, Gabarapl1, Cep104,
Pdx1, Iqce, Pakap, Qdpr, Dhx38, Vps41, Eme1, Cth, Ppp4r3b, Rnf126, Frg1, Orc1, Smim7, Gcdh, Trim23, Taf1c, Pdgfra, Rab30, Mrpl52, Sgk1, Prkdc, Spred2, Ubp1, Tent2, Sephs2,
Zbtb10, Ncam1, Armc1, Xrcc6, Mettl3, Klhl24, Slc25a26, Vsir, Mad1l1, Kif20a, Rps27, Abcc10, Mvp, Top3b, Tomm34, Sac3d1, Shmt1, H2-T24, Rcn3, 2010109A12Rik, Psmd8, Ppox, Cic, Bbs9, Ankmy1,
Hk2, Srbd1, Pigc, Ifitm2, Suclg1, Otud5, H2bc3, Tmem59, Coq8b, Nf2, Prkg2, Fdxacb1, Birc5, Dnajc12, Hnrnpdl, Radil, Phb2, Vamp8, Ccnb2, Fndc3b, Slc7a7, Nxpe3, Srpra, Plekhb1, Snrpc,
Elovl5, Nudt13, Tesk2, Mrps27, Dhx40, Cdk18, Gle1, Miip, Tuft1, Plaa, Uba6, Prdx5, Ngrn, Garre1, Asxl1, Zbtb6, Chid1, Eif4ebp2, Hsp90b1, Wdr11, Mdh1, Abcf2, Utp25, Odad4, Sec24c,
Txndc12, Grk6, Cpeb3, Cxcl10, Myo1h, Vta1, Mrps18c, Lyar, Lrp1, Ttc33, Nol8, Map3k7, Polr1f, Dnaja1, Nufip1, Dnajc11, Tomm5, Rgp1, Mrpl17, Thumpd1, Imp3, Gpatch3, Edrf1, Tut1, Ccpg1,
Zfp661, Gpr137c, Natd1, Dst, Ttf1, Rnasek, Wee1, Sppl3, Rdh14, 1810024B03Rik, Ep400, Atp5if1, Asb3, Tma16, Psma2, Niban2, Snrnp200, Rer1, Fdx2, Pde12, Taf11, Rnf40, Agpat4, Orai2, Mief1,
Vps50, Zfp935, Nadk, Ankzf1, Mutyh, Apoo, Iba57, Sugp2, B4gat1, Sucla2, Chp1, Sharpin, Nrdc, Psme3, Fam111a, Samtor, Gtf2a1, Krr1, Lrig1, Copb1, Maip1, Hnrnpab, Uap1l1, Plod3, Acat3,
Camk2d, Tulp4, H2az2, Zfyve26, Drc4, Gba1, Pop1, Rmnd5a, Gm527, Serpina3a, Ptch1, Spag9, Pex3, Mvd, Gcsh, Rnf185, Flad1, Oxsm, Lpin1, Ybx3, Paip2, Ppm1b, Tax1bp1, Rnf181, Xpo7,
Ttc13, Yipf4, Rrp36, Ppp1r15a, Kcnab1, Riok3, Rictor, Zfp975, Gabarap, Rps29, Hdac5, Mdh1b, Usp19, Csnk1d, Il4ra, Klf11, Ero1b, Myl6, Arhgap23, Tnfaip6, G6pdx, Eif2b2, Gcc1, Terf2, Rad21,
Abi1, Wdr18, Ubald1, Dkc1, Gipc2, Dbnl, Mllt10, Adamtsl4, Calm2, Prep, Mrpl1, Bicd2, Pdhb, Tmem248, Kifbp, Mpst, Noc2l, Spsb3, Fpgt, Banp, Dclk1, Ubxn4, Arih2, Tbrg4, Magi1,
Egr3, Jkamp, Rb1, Mmachc, Hycc2, Psmc3ip, Zbtb3, Zfp764l1, Mims1, Stn1, Recql, H2ac20, Pfkfb3, Tmem63a, Trem3, Pik3r4, Ccdc146, Phf8, Dmp1, Tut7, Samd9l, Gtf2h3, Slc25a44, Zbtb8os, Pygb,
Mettl25, Rnf139, Naf1, Golga3, Parn, Zc3h15, Rpl14, Ash2l, Itpkc, Zfp958, Pxylp1, Chd6, Cwc15, Luc7l, Hcfc1r1, Naa40, Uggt2, Map2k5, Trmt112, Msl3, Zfp949, Fstl1, Popdc2, Crtc1, Sesn2,
Taf9, Pik3r2, Sil1, Sec23ip, Yipf3, Ppp2r5e, Pgam1, Vpreb1a, Dctpp1, Klhl15, Kdsr, Asap1, Atg13, Spryd4, Gnpda2, Snx18, Snx29, Nphp4, Aebp2, Hagh, Bri3, Prpf31, Rasal2, Zbtb5, Gabpa,
Armc8, Agtpbp1, Furin, Nol9, Col3a1, Wdr73, Tyw5, E2f3, Pspc1, Rab35, Tlcd2, Plekhh2, Fcgrt, Akr1b10, Pdzd9, Tsc1, Mzt2, 9530068E07Rik, Vps39, Tyms, H2-T23, Lrrc57, Zfp41, Commd2, Ube3c,
B3gnt9, Stag1, Myo6, Casp8ap2, Zfp407, Rtraf, Ap2a1, Mef2d, Prag1, Lrrc58, Yif1a, Cenpt, Ipmk, Bfar, Bet1l, Sat1, Flywch1, Kdm5a, Tmem71, Vrk1, Ap4m1, Mcm4, Ptrh2, Ndufa1, Fos,
Fuz, Ppat, Zfp598, Mxd4, Ankrd37, G3bp1, Mbnl3, Tubgcp6, Ncoa4, Ap2m1, Tatdn3, Tasp1, Ntan1, Ywhaz, Atg4a, Rlim, Sgf29, Pbx1, Ift80, Msh2, Glo1, Pfkfb4, Rpl9, Ankrd1, Fam53a,
Psma5, Jmy, Gtf2h4, Sp1, Hmgn5, Rplp1, Rnf166, Eif2ak3, Mrps30, Impact, Slc4a11, Elp5, Naa20, Pde4d, Nuak1, Hnrnph1, Paics, Smu1, Traj23, Isca2, Zbtb45, Etv5, Dnajc6, Klf9, Hnrnpul1,
Acss2, Rsf1, Tmsb15l, Abhd17a, Ivd, Rere, Xpot, Zfp324, Cfh, Aox1, Ubxn7, Traf7, Lpl, Prpf38a, Ppp1cb, Tubb2a, Rtel1, Banf1, Tmbim4, Scaf1, Tgif1, Blzf1, Ndufs8, S100a1, Pxmp4,
Calr, Sumo1, Zfand5, Aars2, Foxp1, Ctsd, Zfp874a, Gatb, Rsrc1, Zbtb40
